SIX3 (SIX homeobox 3)
Homo sapiens, ChEA3 tissue library, hematopoietic

Content: genes co-expressed with the factor in samples of this tissue

Co-expressed genes (300):
FGF8, SEZ6, GJD2, RP11-93O17.2, RP11-129I12.3, SLC60A2P1, BTBD7P1, CTD-2062F14.2, RP11-628J14.1, CXCL14, GABBR2, EYA1, DCD, ANK3, PLCE1, RP1-203C2.2, HEPACAM, RP11-5P18.3, NEUROD1, CAMK2B, AC006509.7, SLC24A2, NCALD, SHH, ZNF688,
AC015818.6, RP11-479G22.7, CELF4, PPM1K, MARCKSL1P2, OR6C66P, KAT7, CHST5, RP6-60B16.1, SLITRK2, HNRNPA1P54, RP5-928E24.4, RP11-154D6.2, AC011155.1, OR5H4P, OR2N1P, RP11-113I24.1, KRT18P50, RAB12, RP5-884C9.3, RPSAP48, RP11-421B23.2, OR8C1P, KRTAP4-12, HMGN1P14,
HNRNPCL3, NEUROD2, SDC3, MTHFD2P1, SLITRK4, ZNHIT1, OR2AP1, SHOX, FAM107A, SPATA17, GPM6A, DPP6, OR11K1P, COL8A1, SOX11, BTBD9, NTNG1, RP11-348H3.5, DNASE1, RP11-44M6.3, AF277315.13, ATRX, LIN28AP2, RP11-354K4.1, OR8Q1P,
RHOXF2B, KLLN, BCDIN3D, PPARA, LRTM1, AC063956.1, AC063956.2, AC005042.1, AC006499.9, AC007322.5, AC008622.1, AC008641.1, AC011380.1, AC012363.1, AC016734.1, AC018902.1, AC022210.1, AC026449.1, AC055866.1, AC069499.1, AC073130.2, AC091304.1, AC098784.1, AC104581.1, AC105009.1,
AC126407.1, AL049872.1, AL138751.1, AL158839.1, AL356135.1, AP001888.1, CR759815.1, CR847794.1, CT476828.15, CT476828.7, CT476828.8, CTD-2031P19.4, GU182354.5, GU182358.3, HCG19P, IGHD1-1, IGHD1-14, IGHD1-20, IGHD1-26, IGHD1-7, IGHD1OR15-1A, IGHD1OR15-1B, IGHD2-21, IGHD4-11, IGHD4-17,
IGHD4-23, IGHD4-4, IGHD4OR15-4A, IGHD4OR15-4B, IGHD5-12, IGHD5-18, IGHD5-24, IGHD5-5, IGHD5OR15-5A, IGHD5OR15-5B, IGHD6-13, IGHD6-19, IGHD6-25, IGHD6-6, IGHD7-27, IGHV1OR16-2, IGHVIII-22-2, KRT18P53, NMTRS-TGA3-1, RP1-66C13.2, RP11-145M9.2, RP11-157B13.10, RP11-23E10.5, RP11-324E6.8, RP11-395E19.5,
RP11-432M8.4, RP11-435I10.6, RP11-467N20.8, RP11-552E4.4, RP6-166C19.17, RP6-166C19.18, RP6-166C19.20, RP6-166C19.23, RPL41P5, TRBD1, TRDD1, TRDD2, TRDD3, TSPY16P, USP9YP22, USP9YP24, WI2-1043J20.1, GS1-388B5.8, RP11-529J17.5, AC087651.1, RP11-627K11.5, FXYD6P3, RP11-17E15.1, TSPY21P, IGHVII-62-1,
RP11-483E23.12, RP11-536P16.11, CH17-184J24.5, AC087499.8, SLC25A1P2, CTD-2057D4.2, RP11-507A3.1, CT47A6, RP13-177J6.1, RP13-177J6.2, TRAPPC2P9, RP11-105L10.1, ELOCP13, RP1-37N7.7, CTD-2579N5.4, RP11-42I10.3, TSPY18P, TSPY19P, RP11-485B17.12, KRTAP9-11P, RP5-1193P9.2, SLC13A5, CYP3A137P, AC006335.10, CH17-223I5.7,
GU182354.3, DUX4L12, ELOCP4, RP11-568A7.1, RP4-608O15.3, AC010154.2, RP11-790L1.3, KRTAP5-14P, RP11-1236K1.11, AL135842.1, RP11-492L8.1, AP000351.4, KSR1P1, CTB-147N14.7, PRAMEF28P, RPS27AP14, RP11-153F5.2, RP6-166C19.12, RP6-166C19.13, RP6-166C19.15, RP6-166C19.16, RP6-166C19.19, RP6-166C19.21, REXO1L4P, RP11-564H18.1,
RP1-202I21.3, RP11-932O9.3, RP5-1014O16.9, RP11-160K17.1, RP1-232L24.5, GU182353.5, RP11-373F14.2, PLA2G12AP2, ELOCP5, RP11-167H9.1, AC137527.2, RP11-726G23.8, RP11-657G5.2, GU182355.5, RP11-1437A8.7, RP11-23E10.7, AC009947.2, RP5-901A4.5, RP1-138A5.2, RP11-700E23.3, USP9YP8, CTD-2194M22.1, RP11-75A5.1, RP11-144A16.4, GU182352.6,
RP1-209B9.2, AGPAT5P1, AC004386.3, RP11-450H5.4, RP13-359K18.1, AC007557.5, RP11-521D12.4, RP1-107N3.2, RP11-983G14.2, RP11-475F14.1, RP11-468N14.8, CTC-457E21.7, RP11-14J16.1, OR9G2P, AC007274.5, AC009518.3, MTCO3P46, RP11-148O7.2, TRIM60P10Y, ELOCP17, RP3-393B19.1, MTND5P22, AC006445.1, RP11-121C1.1, RP11-37O16.8,
RBM22P7, RP13-34L8.8, TAAR7P, IGHVIII-25-1, RCC2P2, ELOCP10, ELOCP34, WBP1LP5, AL133475.1, AC009121.1, CRPP1, HLA-DQB3, MRPS17P3, RP5-1021I20.7, CTD-2331H12.9, HMGN1P34, RP11-510N19.3, RP4-667H12.4, RP11-484M3.5, ELOCP11, ELOCP16, DEFB117, AC007274.2, HLA-N, RP11-366N18.2
